Organism: Xenopus laevis
Source: Alliance of Genome Resources disease annotations
Evidence codes: IEA electronic annotation

Associated genes (2):
- mafb.L (v-maf avian musculoaponeurotic fibrosarcoma oncogene homolog B L homeolog): implicated via orthology, IEA based on MAFB (Hsa)
- mafb.S (v-maf avian musculoaponeurotic fibrosarcoma oncogene homolog B S homeolog): implicated via orthology, IEA based on MAFB (Hsa)

Disease: Duane retraction syndrome 3
A Duane retraction syndrome that has material basis in heterozygous mutation in the MAFB gene on chromosome 20q12.
Identifier: DOID:0061029
Synonyms: Duane retraction syndrome 3 with or without deafness; Duane retraction syndrome type 3; Duane syndrome type 3; DURS3
Parent terms: is a autosomal dominant disease; is a Duane retraction syndrome
